Organism: Homo sapiens
Source: Enrichr library Elsevier Pathway Collection
Set type: genes taking part in a curated pathway
Resource: http://www.transgene.ru/disease-pathways/

Genes (35):
FOXO1, MAP3K5, AR, CREB1, INPP5D, FOXO3, LEF1, BAX, CREBBP, GSK3B, PDPK1, BCL2L1, CASP9, MAPK10, TP53, MAP2K3, PTEN, INPP4B, CTNNB1, BAD, NCOA1, MAPK9, AKT1, CYCS, ESR1,
CASP3, MDM2, MAPK8, MTOR, NCOA3, EP300, TCF4, BCL2, MAP2K4, APAF1

Gene list: Androgen Receptor/Akt Signaling
